# chromosome, centromeric region

Organism: Drosophila melanogaster
Source: FlyBase phenotype annotations (phenotypic class, or the anatomical structure affected)

Genes whose perturbation gives this phenotype (11):
- c(3)G (crossover suppressor on 3 of Gowen): c(3)G<ccΔ3> (oogenesis, oogenesis) PMID:31570610
- Cenp-C (Centromeric protein-C): Cenp-C<Z3-4375> PMID:24248385
- chb (chromosome bows): chb<mast5> (maternal effect) PMID:12034769
- corolla (corolla): corolla<1> PMID:24913682
- dpa (disc proliferation abnormal): dpa<1> PMID:11290306
- Orc2 (Origin recognition complex subunit 2): Orc2<unspecified> PMID:11290306
- Orc5 (Origin recognition complex subunit 5): Orc5<unspecified> PMID:11290306
- PCNA (Proliferating cell nuclear antigen): PCNA<02448> PMID:11290306
- SA1 (Stromalin 1): SA1<86> (adult stage, female, germline clone) PMID:27291057
- sina (seven in absentia): sina<A4> PMID:31107865
- tws (twins): tws<v158> PMID:11094746
